Gene set: External cuneate nucleus
Species: Mus musculus
Database: Enrichr library Allen Brain Atlas
Set type: genes expressed above or below the brain average in a brain structure
Resource: http://www.brain-map.org/

Up-regulated or higher (301):
OR8H1 Pjvk Nrl Stk17b Rft1 VN1R4 Mybl1 Cd80 Otx2 Tcirg1 Nkg7 Tmem169 Il1b Pax7 Ing3 Ttk Tas2r146-ps1 Prlr Slc6a16 Fez2 Slc24a1 Slc22a4 Cfap52 Wfdc8 Samhd1
Ubqln2 Sprr3 Abcc4 Apool Uaca Fam107b Uros Timp4 Cldn2 P2ry2 Lpcat2 ZNF780B Tysnd1 Smc1a Phf8 SIGLEC8 Tlr2 Wdr44 Usp48 Osm Mybpc3 Art5 Cpvl Abca4 Cd151
Cacna1s Adamts5 Sp7 Mr1 Zfp689 Ptges3l Cthrc1 Srd5a1 Itgb1bp2 Dnmt3b Lrrc43 Ggcx Spag6 C1galt1c1 Gsc Adamtsl1 Ca9 Trex2 B9d1 Galr1 Lrrc3c Fbxo5 Kbtbd3 Mrpl10 Ccnc
Hmbs Il21r Cacna2d4 Bcas1 Gfi1 Fgfrl1 SLCO1B3 Mmp2 Nrg2 Klkb1 Slc6a13 Lyzl6 Abcd3 LOC100507656 Mfsd1 Btnl9 Itga9 Fbn1 Aanat Sftpc Tmem80 LOC101929469 Nt5c1b C11ORF73 Eya4
Mrc1 Slc1a6 Fam107a ZNF566 Csn3 Adam32 Itpr2 Kdelr2 Igfbp3 Vtn Trarg1 S1pr3 Bcl2a1a Caps2 Tarbp2 Gsdmd Abca9 Trpv6 S100a13 Ocel1 Lfng Ccdc42 Npb Ncr1 TAS2R1
Timp3 Lsm12 Trpv4 Trim72 Rab32 Id1 Or13g1 Vwf Gucy2d Mbnl1 Hmcn1 E2f5 Nccrp1 Sgcg Chrnb1 Mbd3l1 Ptger1 Qtrt2 Lama1 Gadd45gip1 Spag4 Galnt12 Efemp1 Vcl Kcng2
Irf6 Kcnj1 Pilra Dmxl1 C4ORF51 Spata9 Gmnn Lrit2 Ildr1 Zfp711 En2 Cdc25a Bmp10 Mis18bp1 Tas1r1 Irx2 Cpt1a Hat1 Sele Ccr4 Kcnrg Mgmt Elmod2 Dtymk Nr1h2
Asb12 Lsp1 A2m Adamts3 Slc39a11 Ess2 Tpmt Hoxa2 Cdx2 Calu Zscan5b Hjv Tyw2 Wnt7a Ttll9 Slc2a9 Serpinh1 Rhof Slc28a3 Dcaf15 Lhx1 C9ORF173 Plekhn1 Fbxo24 Gulp1
Cfh SAA2-SAA4 St6galnac4 Col4a6 Cd79b Smad6 Dlx4 Pcp2 Vim Ubn2 Ankrd27 Fancm Sit1 Pms1 Tyms Adgre5 Hmx1 Acrbp Brca1 Or51e1 Acbd3 Ctnna3 Galnt5 Acacb Nr2e1
Fes Sec31b Lipe Creb3l1 Cblif Alms1 Mapkbp1 Arhgap10 Fzd10 Pkp1 Ghrh Hnf4g Hepacam2 Folr1 Adam7 Spint4 ZNF449 Arhgap29 Nphs2 Irak1bp1 Dis3 Il7 Olr1 Nrm Rgp1
Cdcp1 Cldn1 Lyz1 ZNF208 Sec16b Raver1 Acaa2 Cngb3 Gabrr2 Cdh15 Mafk Rhbdd1 Slc5a2 Mat1a Ptprc Vwa2 Krt40 Mxra8 Xpnpep2 Saxo6 Gpx5 Siglec1 Birc3 Ooep Paox
Tacr2 Gc C10ORF128 Apoa5 Alg14 Prop1 Ccl17 Neurog3 Ttc29 Kcnmb3 Mto1 Nod1 Filip1l Il17d Itgax 2510039O18Rik Shc4 Eci2 Vgll1 Odf1 Tmtc4 Aldh3a1 Spata22 Il12rb1 Phldb2
Kcnj13

Down-regulated or lower (300):
Abhd14b, Abi2, Adpgk, Ahsa1, Alas1, Aldh3a2, Alg3, Alg9, Alkbh3, Amacr, Anapc16, Anapc4, Angel2, Ankmy2, Ankrd46, Anxa13, Aplf, Arid1b, Arid3b, Arl6, Arpc1a, Arr3, Asf1a, Aspdh, Atg13,
Atp11b, Atp6v1e1, Rad54l, B3galnt1, Bcat2, Bcl2l2, Brd8, Btbd3, Btg3, C12ORF10, C19ORF47, C5ORF30, Casp7, Catsperg2, Cbx7, Ccdc28a, Ccnb2, Cd86, Cdc42ep2, Cdh8, Cenpm, Chac2, Ciao3, Cinp, Cmas,
Cnot10, Cnot6l, Cnpy4, Cnr2, Cog2, Commd10, COMMD3-BMI1, Comt, Cox7a2, Cpne7, Crim1, Cripto, Csnk1e, Csnk2a1, Ctdspl2, Cyb5r4, Cybb, Cyc1, Cyp46a1, Dapk1, Dcaf12, Dcxr, Ddx39a, Dhfr, Dhx30,
Dnajc4, Dync1li1, Ebp, Ect2, Eddm3b, Eef1b2, Eef1g, Egln2, Eif2s1, Eif3m, Eif4enif1, Enox1, Enpp3, Epm2aip1, Ero1a, Erp44, Exoc7, Exosc10, Exosc2, Exosc7, Fabp5, Fah, Farp2, Fbp2, Fbxw11,
Fbxw4, Fcf1, Fcsk, Fermt1, Fgf3, Fmo2, Foxb1, Ftsj3, Gas2l1, Gch1, Gfpt2, Gng4, Gnpat, Gps1, Grhpr, Gtf3c5, Hbs1l, Herc1, Hnmt, Hnrnpd, Hook1, Hpcal4, Hsd3b7, Hsf2, Hyal1,
Ift38, Il4, Ilf2, Isca1, Kansl1, Kcnb1, Kdm4b, KIAA1467, Kras, Lipc, Lix1, Llgl2, Lmbr1, Lmbrd1, Lrrc3b, Lrrc40, Lsm14a, Ltf, Macroh2a1, Mansc1, Mast3, Matn4, Mbl2, Med27, Med6,
Med7, Mfsd6l, Mical1, Miox, Mis12, Mmp17, Mnd1, Mgat1, Mpo, Mrpl14, Mrpl32, Mrps23, Mrps31, Msl1, Mtif2, Mypn, Nans, Nars2, Nck2, Nedd4l, Nedd8, Negr1, Nek7, Nemp1, Nlgn3,
Nme7, Nono, Npepps, Nsf, Nsun4, Nucb2, Nudc, Nxnl1, OR2T8, Osgep, P4ha1, Pank1, Pard3, Parp8, Pcdh1, Pcdha2, Peli1, Phf14, Pigyl, Pkhd1, Pkm, Plod2, Plscr1, Poc1a, Poglut2,
Polb, Pprc1, Proc, Prox1, Prr12, Prr9, Psmd3, Psme1, Pwp1, Pxk, Rab24, Rab27a, Rab3c, Ralyl, Rasal1, Rbm6, Rcc1, REG1A, Rfc4, Ring1, Rnasek, Rnf2, Rnpc3, Rpl5, Rps15,
Rps21, Rps3, Rsbn1, Rtn4rl1, Sar1a, Sds, Sbds, Scn3b, Sec63, Sfxn2, Shmt1, Sidt1, Slc12a7, Slc15a2, Slc16a13, Slc36a2, Sltm, Smpd4, Snrnp70, Snx11, Spcs1, Spsb2, Srek1, Srpx2, Ssbp4, Ssr3,
Ssx2ip, Stard7, Stmn1, Taf12, Tapbpl, Tars1, Tbc1d13, Tef, Tfap2d, Tgfbr1, Timm17b, Tmbim6, Tmem183a, Tmem185b, Tmem79, Tomm6, Trappc9, Trib2, Trp53rkb, Tspan10, Tspyl1, Tubg2, Txndc11, Ube2g2, Ube2h,
Ube2k, Usp4, Usp42, Vps28, Vti1b, Wdr5, Wdr74, Wee2, Wrnip1, Wwp2, Xpo1, Xylt2, Yipf4, Yipf5, Zbtb2, Zbtb8b, Zfp207, Zfp280d, Zfp42, Zfpl1, Zfyve19, ZNF644, ZNF7, Zxdc
